microRNA set: Cancer
Species: Mus musculus
Database: miEAA, MNDR precursor

microRNAs (8):
mmu-mir-155 mmu-mir-7a-2 mmu-mir-20b mmu-mir-106a mmu-mir-103-1 mmu-mir-19b-2 mmu-mir-138-2 mmu-mir-103-2
